Regulator: mmu-miR-694 (microRNA 694)
Species: Mus musculus
Database: RegNetwork

Targets (889):
Ppig, Gng2, Bmpr1a, Mfn1, Trp63, Tceal6, Mphosph9, Osr2, Xpo7, Rybp, Aebp2, Esco1, Mapk6, Mmgt1, Ank2, Pcsk6, Inpp4b, Acox1, Dlg3, Septin2, Msi2, Nell2, Edem3, Sim1, Lin9,
Pitpnb, Golm2, Srsf12, N4bp2, Frs2, Hs6st2, Cstf3, Ccdc30, Marchf10, Ipo11, Lmo4, Lmx1a, Cltc, Arhgef6, Gnb2, Nptn, Slc72a1, Frmd4b, Mtmr11, Hspa13, Tubd1, Nfatc2ip, Arhgap24, Opcml, Zbtb10,
Rsf1, Jmjd1c, Nedd4l, Itsn2, Vps26a, P2ry4, Kpnb1, Srebf1, Dusp10, Ank3, Samtor, Nfyb, Egfl8, Il17a, Apool, Fam81a, Kif18a, Irs4, Slc31a1, Ccng2, Ttc8, Rev3l, Snrpg, Srpk2, Ttc14,
Kcnj2, Pdcd2l, Ccl4, Kcna1, Socs7, Nck2, Rabgap1l, Rnf138, Rab27b, Slc12a6, Fam199x, Tmem59, Csnk1g1, Rassf1, Racgap1, St6galnac5, Lrrc42, Klhl20, Pcnx1, Srsf6, Bzw2, Vcan, Ddx3x, Rps6kb1, Ncoa6,
Galnt18, Sec24a, Fmn1, Tmx4, Gpm6b, Rc3h2, Frmd3, Asxl2, Brca1, Clec5a, Krtap3-2, Samd5, Recql, Ttpa, Frmd4a, Mier1, Cgrrf1, Kctd9, Cggbp1, Fam131b, Naa50, Pianp, Prtg, Septin6, Mcf2,
Dpp8, Cltrn, Kcnd2, Ube2k, Dab2, Phc3, Cep170, Eny2, Mreg, Akap9, Il7, Aifm1, Bach1, Slk, Tpp2, Nfat5, Pik3cb, Ro60, Rapgef4, Trhde, Creb1, Map3k1, Zfp292, Chfr, Slc23a2,
Zcchc8, Lin7c, Slc7a11, Btbd8, Sesn3, Sestd1, Ptprd, Fat3, Gmcl1, Piga, Stau1, Oat, Cpeb2, Ccnc, Rara, Smndc1, Adam10, Rnf180, Kcne4, Gmnn, Pcsk2, Alg5, Bhlhe22, Sh2d1a, Tent4a,
Zfp711, Phip, Cyrib, Surf2, Suclg1, Gpn1, Dcun1d5, Dlg1, Ttc39a, Sp3, Leprotl1, Lancl3, Kat6b, Clec1a, Son, Hipk1, Cfap95, Gpm6a, Kank1, Ddx5, Dennd5b, Fam91a1, Lipa, Mfsd2a, Cdkn2aip,
Cbx5, Zwilch, Rabep2, Trim66, Cpa6, Zfx, Mat2a, Mical2, Pip4k2b, Med10, Pkib, Fst, Cntn3, Snx27, Zfp354a, Slc38a4, Ssx2ip, Bcl11b, Kif1b, Dcaf7, Atg2b, Fbxl6, 1700006J14Rik, Scai, Ehbp1,
Foxd1, Slc1a3, Zbtb33, Gpbp1, Klhl32, Wdr5, Utrn, Atf6, Grb10, Hacd1, Npr3, Sertad4, Setd7, Gk, Ube2a, Gmfb, Prdm8, Trim44, Cenpl, Smarca2, Rfx7, Cxxc4, Ppp6r3, Saxo2, Fryl,
Zzef1, Wnk1, Chmp4b, Eif2a, Bptf, Fbn2, Tnks, Onecut2, Ids, Slc39a2, Ebf3, Zzz3, Ints6l, BC094916, Rsrc2, Zfp148, Vwc2, Il15ra, Cpeb3, Trpm8, Zdhhc20, Snx18, Abi2, Nap1l5, Fnbp1l,
Slc25a25, AI597468, BC055111, Lgalsl, Insm1, Unc5c, Magi2, Tnks2, Lrba, Chek1, Cnbp, Abl2, Rspry1, Mxi1, Phactr3, Chchd1, Pde10a, Coro1b, Trim2, Man2a1, Commd3, Zmym6, Scyl3, Esyt2, Map2,
Sh3kbp1, Plekhm3, Tmem108, Gnpda1, Mier3, Anapc15, Dido1, Slc1a1, Cxadr, Zeb2, Tcerg1, Zic3, Hsf5, Txlnb, Btbd7, Zbtb34, D430041D05Rik, Arih2, Crisp4, Cyfip1, Braf, Nts, Crebrf, Nfasc, Zfp462,
Sp4, Phlda1, Elavl2, Ank, Mtm1, Rasgef1a, Cnr1, Ncoa2, Tsn, Gsx2, Naa30, Birc6, Galnt1, Gabrq, Tnrc6b, Brk1, Pals2, 2310022B05Rik, Lrch3, Shc4, Fgfr2, Zswim3, Pbrm1, Qki, Ankra2,
Oosp1, Cnot6, Usp32, Jade1, Donson, Rhoq, Fbxl5, Entpd7, Ptprj, Hacd2, Tead4, Spag9, Edil3, Ghsr, Ppp4r2, Cnot3, Atp1b1, Flvcr1, Patl1, Otop2, Serpinb7, Macf1, Slc4a4, Nf1, Lztfl1,
Zfpm2, Tcf4, Adamts5, Cyp1b1, Kcnc2, Mad2l1bp, Capns1, Slc30a1, Zfp706, Cnksr2, Gprin3, Ppp2r5e, Aff4, Snap91, Mfap5, Ube4b, Zbtb37, Hdgfl3, Rbbp6, Zfp28, Nfia, Slc39a8, Mbnl1, Aldh18a1, Rwdd3,
Kcmf1, Enah, Inpp1, Prrg1, Ube2n, Cadm1, Akt1, Wasl, Lhx4, Fgf18, Mia2, Otc, Atl3, Tmem64, Hesx1, Usp3, Aco1, Dtna, Phf6, Sfmbt1, Nbeal1, Fam117a, Hdac1, Ramac, Glcci1,
C80913, Washc4, Dgkb, Pcgf2, Lhx2, Spen, Foxp2, Nsd3, Rfx6, Meikin, Utp18, Pnisr, Hook3, Clic4, Rbm5, Mcur1, Il22ra2, Wdr20, Cul4a, Kmt5b, Erich3, Bcl11a, Rab8b, Dab1, Asb3,
H3f3b, Vps37a, Wac, Rps6ka5, Clock, Ctsg, Tspoap1, Vma21, Rbfox1, Qser1, Tceanc2, Hdac9, Tardbp, Ttbk2, Elovl6, Ankmy2, Stam, Erbin, Pias1, Cep57l1, Ptbp2, Kdm3b, Csde1, Abcb8, Akap17b,
Nhlh2, Spin4, Fubp1, Sumo1, Stap1, Unc5d, AW549877, Med12, Eif5a2, Rnf150, Ssh3, Sash1, Slc6a5, Ahr, Pfdn4, Nectin3, Palb2, Phf20, Syngr3, Arid2, Mdfic, Ift43, Hmgb1, Ywhaz, Hapstr1,
B4galt6, Scn8a, Abi1, Gsk3b, Ip6k2, Slc5a7, Rictor, Htr2c, Slf2, Cldn25, Slc35f1, Elmod1, Chic2, Nubpl, Ccp110, Tsc22d2, Npat, Med1, Ppp1r9a, Pcf11, Alyref, Asgr1, Taok1, Zdbf2, Csnk1g3,
Amot, Clstn2, Furin, Ewsr1, Lcorl, Septin3, Ppm1e, Taf4, Mxd3, Copb1, Slitrk2, Fdx1, Zfp518b, Picalm, Nek4, Nap1l1, Nup153, Csmd3, Rab9b, Vstm2a, Suz12, St18, Kras, Kcnh5, Tgfbr2,
Traf3, Kansl1, Atp2b1, Cyp2r1, Eml6, Gucy2f, Lhx9, Stimate, Hnrnpf, Appl1, Tmem178b, AW554918, Ccser2, Dixdc1, Acat3, Fam120c, Elf1, Cadm2, Sclt1, Rheb, Ets1, Slco6c1, Thoc2, Xk, Bahd1,
Nkrf, Pou2af1, Adgrb2, Nbea, Mcf2l, Pcp4l1, Hdac2, Kmt2a, Desi2, Tceal3, Dyrk3, Cd44, Pabpc1, Dhx40, Btbd3, Erp44, Col12a1, Celf6, Rpp30, Ube2j1, Adamtsl3, Lrrtm4, Efnb1, Septin8, Mbd5,
Adk, Mtch2, Hecw2, Prr14l, Med14, Trio, Otx1, Thsd7b, Cep41, Pja2, Sox2, Secisbp2l, Cdk13, Pde1c, Mindy2, Atrx, Mbnl2, Pik3c2g, Lpcat2, Nr3c1, Rab43, Foxa1, Tlcd4, Gas1, Rprd1a,
Plagl2, Creb5, Inmt, Gmeb1, Esrrg, Fut9, Taf7, Cep63, Bdnf, Zmynd11, Papolg, H2bc21, Trpm3, Slc4a8, Thrap3, Erc2, Unc80, Clic5, Dpp10, 4921524J17Rik, Rundc3b, Hectd2, Prkaa1, Tet3, Zim1,
Rab5a, Daam1, Glra2, Cldn34b2, Lmtk3, Kdm7a, Xrn2, Tshz3, Uba2, Syncrip, Brap, Tbc1d8b, Phex, Dach2, Nsl1, Runx2, Fmr1, Zmat3, Shisa6, Ythdc1, Tram1, Rnf185, Epb41, Cpxcr1, Tnrc6c,
Ankrd33b, Mbtd1, Dach1, Ccdc117, Ppm1b, Atp11a, Tesk2, Rcor2, Tcte3, Slc35f5, Rpe, Chl1, Elavl1, Pxk, Bcl10, Smg1, Cdk8, R3hdm1, Xdh, Zmym4, Pxn, Cnksr3, Nrxn1, Slc30a4, Nolc1,
Gria2, Rock1, Slc2a13, Ranbp10, Spmip4, Skida1, Rrm2b, Lsamp, Lratd1, Abhd3, Arl15, Rai2, Tsen54, Arl6ip5, Golgb1, Socs6, Ovol2, Setd3, Mblac2, Bbx, Rbpj, Plch1, Ldb2, Eif2s3x, Akr1e1,
Sanbr, Avl9, Pigp, Zfp618, Thbs1, Bhlhe40, Tead1, Dram1, Nup62cl, Camta1, Cnot2, Zkscan8, Fbln5, Nfib, Cfap90, Rsbn1, Mtf2, Fgfr1, Dlx6, Pou3f3, Ehf, Serbp1, Ppt2, Zbtb41, Pitx3,
Dars1, Agps, Col5a2, Skil, Pnn, Dock3, Uchl3, Vcp, Mta1, Chic1, Kdr, Clca1, Zfp384, Lman1, Ctdspl2, Adgrl3, Mid2, Rbm47, Hoxd8, Map9, Senp7, Gtf2h1, Serpinb3b, Rap1b, Metap2,
Nlk, Itga8, Taok3, Gprc5b, Dmd, Epha7, Hnrnpd, Abcc5, Sis, Foxo1, Txlng, Tmed9, Kidins220, Dscam, Ergic2, Npas3, Arhgap20, Itprid2, Hnrnpa3, Stac, BC003331, Dcx, Kdm1b, Ddx3y, Aspm,
Rnf34, Snrpf, Abce1, Dmbx1, Rbm33, Myo5b, Bnip3l, Spty2d1, Pten, Rab1, Tmem39a, Cav1, Nup160, Tbc1d15, Cdc50a, Gtf2a1, C77370, Papola, Mecp2, Uba3, Mgat2, Tmprss11g, Osbp, Bnc1, Ltbp4,
Mef2c, Adam23, Esr1, Bbs5, St8sia1, Trim32, Arid4b, Ddias, Tent4b, Spata13, Atl2, Epha4, Adam12, Kcnd3, Swi5, Larp4, Pan3, Fzd3, Hsd17b4, Scp2d1, Yap1, Dcun1d3, Ccdc148, Jtb, Tgfbr1,
Proser1, Foxo6, Chp1, Slc6a17, Bicd2, Slain1, Gfpt1, Wdr47, Rnf169, Usp9x, Sap18, Kpna3, Sptbn1, Ibsp, Adam9, Ccser1, Tanc2, Dcn, Flii, Afg3l2, Mbtps1, Kbtbd8, Mtdh, Man1c1, Cdc6,
Exoc5, Dnm3, Nr2f2, Dnajb5, B230219D22Rik, Zfp518a, Ttc39b, Cdkn1b, Klc2, Pcdh10, Pcbp2, Rbm27, 1110032F04Rik, Zfp367
